microRNA set: UAGCUUC
Species: Mus musculus
Database: miEAA, miRBase Seed family mature

microRNAs (1):
- mmu-miR-7072-3p
